Organism: Homo sapiens
Source: Rat Genome Database disease ontology annotations
Evidence codes: IAGP association of genotype and phenotype; IEP expression pattern

Genes annotated directly (7):
- FAS (Fas cell surface death receptor): IAGP from ClinVar PMID:18948840
- HFE (homeostatic iron regulator): IAGP PMID:28950260
- HSPD1 (heat shock protein family D (Hsp60) member 1): IEP PMID:20580281
- IL10 (interleukin 10): IAGP PMID:27266194
- MTHFR (methylenetetrahydrofolate reductase): severity, IAGP PMID:23665953
- TGFB1 (transforming growth factor beta 1): IAGP PMID:27266194
- VPS13B (vacuolar protein sorting 13 homolog B): IAGP from ClinVar PMID:15141358

Further genes annotated to more specific terms (8):
- EDN1 (endothelin 1)
- IKBKG (inhibitor of nuclear factor kappa B kinase regulatory subunit gamma)
- IL12RB1 (interleukin 12 receptor subunit beta 1)
- KMT2A (lysine methyltransferase 2A)
- LEP (leptin)
- MEFV (MEFV innate immunity regulator, pyrin)
- STAT4 (signal transducer and activator of transcription 4)
- TBX21 (T-box transcription factor 21)

Disease: aphthous stomatitis
A stomatitis characterized by the repeated formation of benign and non-contagious mouth ulcers.
Identifier: DOID:9663
Synonyms: aphtha; Aphthae; Aphthous Ulcer; aphthous ulceration; Aphthous Ulcers; Canker Sore
Parent terms: is a stomatitis
Child terms with annotated genes: Oral Ulcer (7); Sutton Disease 2 (4)
